# ZNF462 (zinc finger protein 462)

Organism: Homo sapiens
Source: ChEA3 tissue library, upper GI
Content: genes co-expressed with the factor in samples of this tissue

Co-expressed genes (300):
RASA4, PTEN, AGAP10P, RP11-451G4.2, SEC22B, UBXN8, SUGT1P1, TULP4, DIRC3, ABCB4, ACSM5P1, HAPSTR1, TPTEP1, TAOK1, PLA2R1, RP11-382B18.5, LMO7DN, NBPF1, GOLGA8M, ALG1L2, RCN1P2, TMEM106B, KDM4E, CCDC179, PDE4DIPP4,
RP11-553K23.2, GANC, RP11-628J14.1, ZNF839P1, BLID, CD101, ZNF550, DNMT3L, AL135791.1, RP11-454P7.3, CSPG4P11, SMIM26, RNY4P13, CRP, MYH7, ANKRD18CP, SLC25A24P1, KRT8P47, TTN, GARIN4, AC092835.2, RPL13AP7, NR2E3, RSU1P3, OR2C3,
GTF2IP13, GRPR, UBE2L2, PKD1L3, SERTM2, RP11-81A22.5, FGL1, AF001550.9, INHCAP, RP11-236F9.2, FAM238A, MYBPC1, RP11-157L3.6, DRC11L, NUS1P2, RNASE2, ORM1, ADH1A, AC004381.8, NRN1L, HSD3BP5, RP5-1173I20.1, RP11-403F21.4, ANTXRLP1, MYOT,
RPL23AP51, HPD, ADAM21, RAB40AL, AC131097.4, RP11-605P22.1, DDIT4L, OR8T1P, DEFB109B, CH17-13I23.3, CEACAM20, OR7E28P, MED4, PGBD4P3, BMS1P21, GRIN2A, CYP19A1, FAM90A12, TRGV4, RP11-100G15.12, RP11-119D9.4, RP11-23J9.7, AC007389.1, RP11-404P21.9, OR5BA1P,
DPPA2P4, C8B, ZNF705EP, MT1DP, OOSP1, RP11-522B15.6, ANKRD20A17P, AC010547.9, PDZK1P1, SFTA3, WHR1B, SPDYE18, AQP2, RP11-303G3.6, GPR79P, CACNA1S, AP005242.1, NMRK2, LDC1P, CYP4F25P, SAA4, CLCA3P, FAM90A24, TMSB4XP6, NBPF5P,
RP11-84A14.6, RPL23AP1, TEX12, RP11-65N13.6, TRGV3, MRPS6P2, PRSS51, RP11-702H23.2, CTD-2547E10.6, OR5BK1P, AC096579.13, SYT14P1, GCSHP3, RP3-511B24.5, PCBP2P1, HHATL, CLDN34, TRGV2, RP11-23J9.6, AC007272.3, CTD-2285G11.1, HAUS5, CALML3, PPP1R2P1, RP11-69H7.2,
IGHGP, RP11-50E11.2, ACSM5, RP11-369J21.13, ACOT6, AC098826.5, RP11-58C22.1, OR6F1, KRT18P60, KRTAP5-2, CYP4A26P, RBMY2BP, SIGLEC22P, RP11-403I13.9, RP11-1036E20.7, AKR1C8, XXBAC-BPG181B23.6, RP11-141C7.5, RP11-1221G12.2, RP11-184J23.2, AC010642.2, SNX18P26, TRBV27, RP11-495P10.10, IMPA1P1,
AC003958.1, KRT41P, TRGV1, TSSK1B, C3orf85, PLCE1, AC114737.3, CH17-478G19.2, TRGV5, RP11-885B4.2, IFITM4P, IGKJ2, SAA2-SAA4, BP-2171C21.2, RP11-15B24.3, TRIM17, OR5BT1P, MAGEB17, CAPN3, RP5-1065J22.4, RP11-690I21.3, RP11-402G3.3, ZP3RP, RBMY2CP, RBMY2DP,
AL450992.6, AC018804.6, RP3-465N24.5, RP11-193F5.4, MED28P7, ANTXRL, HCG22, GRIFIN, BPIFB9P, ADPRHL1, NUP210P3, RP11-231I13.2, RP11-403P17.5, XXBAC-BPG32J3.20, RP11-262H14.11, PARP4P3, IGKJ1, C5orf67, UBE2L4, RP11-274B21.13, FRG2KP, REG3G, RP11-848G14.2, OR52V1P, RP11-96A1.4,
TUBA3E, RP11-392E22.5, BP-21264C1.1, AP002884.2, ENPP7P4, AC144568.4, FAM25BP, VPS11, OR6E1P, RP11-645C24.4, RP11-119F19.4, CTC-250P20.2, LMOD1, RP11-756A22.7, TSSK2, SIGLEC6, CYP2G1P, TPBGL, BMS1P7, RP11-106M3.2, AGAP13P, AC055876.1, RPL23AP25, RP11-55J15.2, AC023908.1,
RP11-403I13.4, ST3GAL1P1, RP11-73B2.6, RP11-402G3.5, GOLM2, SYNM, RP11-192N10.2, UMOD, LRRC37A15P, CPO, CSPG4P13, IGKJ4, DPYS, AC012501.3, RP11-12A20.11, RP13-210D15.4, CTD-2313N18.7, EIF4BP2, MYH2, AC073464.7, FDPSP7, RP13-210D15.9, RP11-132M7.2, UBE2Q2P11, RP13-228J13.10,
OR1H1P, AC027682.1, RP1-172H20.4, C3orf80, RP11-506K19.1, SPTLC1P1, BMS1P3, CDRT15, RP11-508N22.9, RP11-119J18.1, SIGLEC17P, RNF126P1, KRT18P34, OR52H2P, RBMY2AP, CATSPERZ, KRT37, RP1-172N19.1, MT1M, RNF2P1, VWFP1, GUSBP6, PYY2, HMGN2P20, IGKV1D-33
